Gene set: stress response to cadmium ion (GO:1990170)
Species: Caenorhabditis elegans
Database: WormEnrichr library Coexpression Predicted GO Biological Process 2018
Set type: genes predicted for the term from their co-expression with genes already linked to it

Genes (199):
fshr-1, Y32F6B.1, mans-2, F11F1.1, smp-2, slc-17.4, ctsa-1.1, C04E12.4, slc-17.5, acox-1.4, pgp-3, lipl-4, lgmn-1, pxl-1, sma-5, R08F11.1, mrp-2, cnnm-2, asp-5, cebp-1, asp-3, act-5, cpr-3, nstp-2, acl-7,
F09G2.1, Y51B9A.9, haao-1, osm-11, csq-1, clc-1, aman-3, lonp-2, C18B2.5, aagr-1, pod-2, inx-16, rhr-1, C01B10.3, abt-4, haf-7, strt-10, pgp-11, cdr-4, catp-5, cdr-1, klf-1, cat-4, catp-7, nhr-8,
ncr-1, gcy-28, cyp-34A9, gta-1, trak-1, bas-1, kin-16, B0303.11, mrp-1, vhp-1, F20G2.5, spl-1, lys-1, msi-1, twk-34, pqm-1, Y32F6A.5, pept-1, AC3.5, C49C3.9, K08D8.5, Y47G6A.5, ctsa-1.2, cpz-2, F32H5.1,
pgp-6, cbl-1, F47E1.2, F56F10.1, nhx-2, bcat-1, dhs-28, nspg-6, sulp-7, pah-1, pcp-3, hpd-1, Y51A2D.13, slc-17.6, R07E3.1, lfe-2, fbl-1, ctsa-4.1, pgp-12, gba-1, asp-8, endu-2, gly-5, T16G12.1, apy-1,
swt-1, cyp-33E3, Y16B4A.2, haf-4, tdo-2, cyp-33E1, K12H4.7, ctsa-2, coq-1, fat-6, kin-15, cyp-14A5, swt-7, kgb-2, ttm-2, acy-4, R07E3.4, ctsa-3.1, nlp-40, Y32F6A.4, zipt-2.1, snf-3, F35C8.5, cyp-33C7, aex-1,
acox-1.5, nhr-80, Y38F2AR.12, vha-5, dct-17, gpd-3, cyp-34A8, fat-5, nas-5, twk-1, pcp-2, gpd-2, pmt-1, itr-1, pgp-1, cyp-33E2, kcc-2, cdr-2, cth-2, aagr-2, acl-12, hizr-1, pgp-10, gtl-1, asp-4,
sek-4, swt-6, tat-2, pcp-1, tmem-135, vha-16, pbo-4, Y7A5A.1, fat-2, abhd-3.2, ets-9, K07E3.4, bar-1, asp-2, pcp-4, sptl-1, K07E1.1, cyp-33C8, lys-2, C26B9.5, C31H5.6, glna-1, catp-3, vha-6, cyp-33C9,
R102.4, F02D8.4, prdh-1, gcp-2.1, T19D12.4, srp-6, Y105C5A.24, vha-20, srdh-1, slc-36.2, asm-2, sma-10, cpna-1, spl-3, asp-6, adt-2, nkb-3, mlt-7, sma-4, dhcr-24, Y70G10A.3, irg-4, mrp-3, haf-9
